Gene list: MP:0001846 increased inflammatory response
Species: Mus musculus
Database: Enrichr library MGI Mammalian Phenotype 2017
Set type: genes associated with a phenotype

Genes (84):
- Ackr1 (atypical chemokine receptor 1)
- Ackr2 (atypical chemokine receptor 2)
- Acvr1 (activin A receptor, type 1)
- Ahr (aryl-hydrocarbon receptor)
- Aire (autoimmune regulator)
- Anxa1 (annexin A1)
- Bag4 (BCL2-associated athanogene 4)
- Bcl2l11 (BCL2 like 11)
- Bcl6 (B cell leukemia/lymphoma 6)
- Cpb2 (carboxypeptidase B2)
- Casr (calcium-sensing receptor)
- Ccr7 (C-C motif chemokine receptor 7)
- Cd276 (CD276 antigen)
- Cebpe (CCAAT/enhancer binding protein epsilon)
- Clca1 (chloride channel accessory 1)
- Clec12a (C-type lectin domain family 12, member a)
- Cr1l (complement C3b/C4b receptor 1 like)
- Ctnnb1 (catenin beta 1)
- CTSV
- Cyba (cytochrome b-245, alpha polypeptide)
- Cybb (cytochrome b-245, beta polypeptide)
- E2f2 (E2F transcription factor 2)
- Efs (embryonal Fyn-associated substrate)
- F2rl1 (F2R like trypsin receptor 1)
- Fcgr2b (Fc receptor, IgG, low affinity IIb)
- Fkbp11 (FK506 binding protein 11)
- Foxo3 (forkhead box O3)
- Foxp3 (forkhead box P3)
- Gadd45a (growth arrest and DNA-damage-inducible 45 alpha)
- Gnai2 (G protein subunit alpha i2)
- Gpr132 (G protein-coupled receptor 132)
- Gpx1 (glutathione peroxidase 1)
- Hmox1 (heme oxygenase 1)
- Hpgds (hematopoietic prostaglandin D synthase)
- Hspb1 (heat shock protein family B (small) member 1)
- Il2 (interleukin 2)
- Il6st (interleukin 6 signal transducer)
- Itgb2 (integrin beta 2)
- Kcne3 (potassium voltage-gated channel, Isk-related subfamily, gene 3)
- Lilrb4a (leukocyte immunoglobulin-like receptor, subfamily B, member 4A)
- Lrig2 (leucine-rich repeats and immunoglobulin-like domains 2)
- Lyz1 (lysozyme 1)
- Map3k14 (mitogen-activated protein kinase kinase kinase 14)
- Marco (macrophage receptor with collagenous structure)
- Mc3r (melanocortin 3 receptor)
- Mefv (Mediterranean fever)
- Mst1r (macrophage stimulating 1 receptor (c-met-related tyrosine kinase))
- Mtss1 (MTSS I-BAR domain containing 1)
- Ndfip1 (Nedd4 family interacting protein 1)
- Nlrp3 (NLR family, pyrin domain containing 3)
- Nos2 (nitric oxide synthase 2, inducible)
- Nos3 (nitric oxide synthase 3, endothelial cell)
- Nr1h3 (nuclear receptor subfamily 1, group H, member 3)
- Osmr (oncostatin M receptor)
- Pdcd1 (programmed cell death 1)
- Pip4k2c (phosphatidylinositol-5-phosphate 4-kinase, type II, gamma)
- Plau (plasminogen activator, urokinase)
- Plaur (plasminogen activator, urokinase receptor)
- Postn (periostin, osteoblast specific factor)
- Ppia (peptidylprolyl isomerase A)
- Prox1 (prospero homeobox 1)
- Ptpn2 (protein tyrosine phosphatase, non-receptor type 2)
- Ptpn22 (protein tyrosine phosphatase, non-receptor type 22 (lymphoid))
- Ptpn6 (protein tyrosine phosphatase, non-receptor type 6)
- Raph1 (Ras association (RalGDS/AF-6) and pleckstrin homology domains 1)
- Rela (Rela proto-oncogene, NFKB subunit)
- Relb (Relb proto-oncogene, NFKB subunit)
- Sdc1 (syndecan 1)
- Sh3bp2 (SH3-domain binding protein 2)
- Sigirr (single immunoglobulin and toll-interleukin 1 receptor (TIR) domain)
- Slc33a1 (solute carrier family 33 (acetyl-CoA transporter), member 1)
- Smad3 (SMAD family member 3)
- Socs1 (suppressor of cytokine signaling 1)
- Syt7 (synaptotagmin VII)
- Tgfb1 (transforming growth factor, beta 1)
- THUMPD3-AS1
- Tnfaip3 (tumor necrosis factor, alpha-induced protein 3)
- Tnfrsf1b (tumor necrosis factor receptor superfamily, member 1b)
- Top3b (topoisomerase (DNA) III beta)
- Trim21 (tripartite motif-containing 21)
- Trp53 (transformation related protein 53)
- Vsir (V-set immunoregulatory receptor)
- Wdr1 (WD repeat domain 1)
- Xcl1 (chemokine (C motif) ligand 1)
